# PRKAA1 (protein kinase AMP-activated catalytic subunit alpha 1)

Organism: Homo sapiens
Source: KEA3, PTMsigDB library
Content: substrates from PTMsigDB

Substrates (70):
- KLC1 (kinesin light chain 1)
- SLC12A1 (solute carrier family 12 member 1)
- CFTR (CF transmembrane conductance regulator)
- CSNK1E (casein kinase 1 epsilon)
- NET1 (neuroepithelial cell transforming 1)
- EGFR (epidermal growth factor receptor)
- PRKAA1 (protein kinase AMP-activated catalytic subunit alpha 1)
- TXNIP (thioredoxin interacting protein)
- USP10 (ubiquitin specific peptidase 10)
- RRN3 (RNA polymerase I transcription factor RRN3)
- SYK (spleen associated tyrosine kinase)
- POU2F1 (POU class 2 homeobox 1)
- PRPS2 (phosphoribosyl pyrophosphate synthetase 2)
- GLI1 (GLI family zinc finger 1)
- RPTOR (regulatory associated protein of MTOR complex 1)
- BECN1 (beclin 1)
- RACK1 (receptor for activated C kinase 1)
- PFKFB3 (6-phosphofructo-2-kinase/fructose-2,6-biphosphatase 3)
- TNNI3 (troponin I3, cardiac type)
- SNX17 (sorting nexin 17)
- ERBB2 (erb-b2 receptor tyrosine kinase 2)
- TBC1D1 (TBC1 domain family member 1)
- MKNK1 (MAPK interacting serine/threonine kinase 1)
- PAQR3 (progestin and adipoQ receptor family member 3)
- SREBF1 (sterol regulatory element binding transcription factor 1)
- FOXO1 (forkhead box O1)
- PPP1R12C (protein phosphatase 1 regulatory subunit 12C)
- LIPE (lipase E, hormone sensitive type)
- EEF2K (eukaryotic elongation factor 2 kinase)
- VASP (vasodilator stimulated phosphoprotein)
- ACSS2 (acyl-CoA synthetase short chain family member 2)
- ACACA (acetyl-CoA carboxylase alpha)
- ZNF692 (zinc finger protein 692)
- FH (fumarate hydratase)
- TP53 (tumor protein p53)
- JAK1 (Janus kinase 1)
- ATG9A (autophagy related 9A)
- FOXO3 (forkhead box O3)
- EZH2 (enhancer of zeste 2 polycomb repressive complex 2 subunit)
- TP73 (tumor protein p73)
- PPP2R5C (protein phosphatase 2 regulatory subunit B'gamma)
- CDKN1B (cyclin dependent kinase inhibitor 1B)
- YAP1 (Yes1 associated transcriptional regulator)
- ULK1 (unc-51 like autophagy activating kinase 1)
- EPM2A (EPM2A glucan phosphatase, laforin)
- FANCA (FA complementation group A)
- CTTN (cortactin)
- GBF1 (golgi brefeldin A resistant guanine nucleotide exchange factor 1)
- SIRT2 (sirtuin 2)
- KLC2 (kinesin light chain 2)
- PFKFB2 (6-phosphofructo-2-kinase/fructose-2,6-biphosphatase 2)
- KIF4A (kinesin family member 4A)
- HDAC5 (histone deacetylase 5)
- CTBP1 (C-terminal binding protein 1)
- PRKAB1 (protein kinase AMP-activated non-catalytic subunit beta 1)
- PPP1R3C (protein phosphatase 1 regulatory subunit 3C)
- NOS3 (nitric oxide synthase 3)
- EP300 (EP300 lysine acetyltransferase)
- ACACB (acetyl-CoA carboxylase beta)
- PIAS1 (protein inhibitor of activated STAT 1)
- MAPT (microtubule associated protein tau)
- GAPDH (glyceraldehyde-3-phosphate dehydrogenase)
- SQSTM1 (sequestosome 1)
- BRAF (B-Raf proto-oncogene, serine/threonine kinase)
- KPNA2 (karyopherin subunit alpha 2)
- PRPS1 (phosphoribosyl pyrophosphate synthetase 1)
- GFPT1 (glutamine--fructose-6-phosphate transaminase 1)
- HNF4A (hepatocyte nuclear factor 4 alpha)
- DDIT3 (DNA damage inducible transcript 3)
- CGN (cingulin)
